MYOD1 (myogenic differentiation 1)
Homo sapiens, ChEA3 tissue library, breast

Content: genes co-expressed with the factor in samples of this tissue

Co-expressed genes (299):
KLHL41, MYL11, LMOD2, COX6A2, STAC3, ACTA1, MYL1, ASB5, RP11-352E6.2, CKM, NRAP, MYH2, CSRP3, DUSP26, TCAP, AMELY, TNNC2, RP11-611O2.2, USF2, RCVRN, FDPSP6, RP11-308N19.5, OR2S2, OR5D3, AC008173.1,
MTND6P1, RPS15AP7, RP11-703P11.1, MIPEPP2, OR2AT2P, PIGPP2, OR10AB1P, OR4S2, OR4C50P, RP11-432M8.1, OR7G15P, RP11-468N14.6, RP1-127L4.10, GAPDHP34, PRSS58, RP11-548K12.12, CIMIP7, RPA2P2, OR10J1, OR4C2P, C11orf42, OR2M7, OR13C7, UBQLN3, CTD-2533K21.3,
ATG3P1, MIX23P2, OR9M1P, OR52H2P, MTCO2P6, RP11-147B8.1, SIGLEC7, RP11-30P21.2, SLCO3A1, GPR6, OR2AM1P, TPM3P3, RP11-235D19.4, MT1JP, OR4D2, KCNJ18, OR52Z1, RP11-125H8.1, IGLV8OR8-1, OR7G3, RPS23P1, DNAJC19P9, HSPD1P14, CTD-2620I22.2, XIRP2,
CCDC70, OR1L6, C16orf90, RP11-40H19.1, RNF157, OR8T1P, HK2P1, RP11-632K21.3, BMS1P21, PTTG2, RP11-558F24.2, CFAP65, SOX30, LHX5, ABHD17AP4, RP11-548K12.13, OR7E148P, OR11H4, OR4D1, RBM17P3, TSKS, RP11-494M8.1, OR2T34, OR1J1, AP004289.2,
FSHB, COX6CP2, OR10J8P, RTL1, RP11-456N14.6, OR10J3, GGT7, NAB2, PYGM, OR2F1, RBM22P12, BTF3P11, DLG4, OR3A1, RP11-747I9.1, ACTN2, RP11-384B12.2, ENO4, OR4D7P, OR52N4, RP11-265B8.5, HROB, NRXN1, AC006026.9, RP11-560I19.2,
KCTD8, CCDC60, RP11-735A19.2, RP1-142F18.2, CACYBPP1, GPR45, RPL7P34, NDUFS8, TAAR8, SLC10A4, RP11-368M16.10, PGAM2, EEF1A1P32, GJA8, FAM27E3, DUX4L4, SLC16A6P1, C22orf31, CYP26A1, OR2D2, CTNND2, SIGLEC17P, FOXB2, OR7C2, CTD-2613O8.1,
MYBPH, AC108938.5, OR7A3P, MB, KCNG2, IFITM5, HMX3, NPM1P10, MRPS11P1, RABEPKP1, CAMKV, RP11-178D12.2, PITPNM2, RP11-452K12.6, NYAP1, KDM4E, BRD7P2, CACNA1I, CNGA2, CTD-2290P7.1, SYT2, CTD-2054N24.1, CTD-2270N23.1, ZNF736P9Y, GTF3AP1,
HNRNPCP3, BHLHE22, SPRR2B, AP1B1P1, RPSAP44, ASIC5, RP11-306K13.1, NDFIP1P1, EEF1A1P33, PGAM1P5, OR52K3P, RP11-173G21.1, FAM186B, CH507-210P18.3, KLF7P1, OR52U1P, ADRA1A, AC092573.2, KLF7, NPM1P17, RP11-69L16.5, RP11-6L6.2, ARMC12, OR10J2P, AAAS,
VEZF1P1, C1QL4, R3HDM2P2, CCL15, MAP2K4P1, FEV, HNRNPCP7, OR52E8, SSU72L6, ULBP3, TTC9B, TRPM3, NAP1L5, SERTM1, AC115115.4, ACOD1, RP11-249L12.1, RP11-358N4.3, TRAV13-2, SPATC1, FEZF1, OR51D1, SAP18P2, CRYBA1, KCNQ4,
OR8C1P, ARMH4, RP11-341A11.3, OR2AT1P, PRKACG, MTCO1P31, SPRR2F, KCNMB2, CD2BP2, OR52E5, DES, RP11-973N13.2, KLF16, ISL2, MTCO1P6, OR2T6, IGHV1OR15-9, TGFB1, LSM7, MT1M, AC012497.2, DNAI1, RP4-576H24.4, AKAP3, UNC5CL,
PPP1R2B, AC005559.3, TCP11X3P, RPL7AP6, LRFN1, GRIK4, PABPC1L2A, RP11-134E15.2, CHTF8P1, RP11-497J7.1, RHOH, SST, SALL4P1, RP3-348I23.3, OR1E3, OR11H7, GDAP1, PAPPA2, ECM1, FRZB, EEF1A1P42, CTD-3162L10.5, ABCF2P1, GRIN2A, OR2T3,
RP11-241F15.5, TULP1, GRIN2D, CHRNA1, CA15P2, OR52K2, RPE65, ZSWIM9, KDM3A, PM20D1, VSX2, TMEM196, RP11-401E5.2, NTRK3, KLK13, KRT2, SIRPAP1, RBM10, TARDBPP2, WRAP53, MAPKAPK3, EEF1A1P27, LDB3, AKR1B1P7
